# GO0016174 nad p h oxidase activity

Organism: Rattus norvegicus
Source: miEAA, miRWalk GO mature

microRNAs (2):
- rno-miR-25-3p
- rno-miR-92b-3p
